# chondrosarcoma cell

Organism: Homo sapiens
Source: Harmonizome dataset TISSUES Curated Tissue Protein Expression Evidence Scores
Set type: tissue
Association: protein-tissue associations by integrating evidence from manual literature curation
Measurement: association by literature curation

Chondrosarcoma is a malignant tumor derived from cartilage cells or their precursors, but lacking direct osteoid formation; it occurs predominantly in the pelvis, femur, and shoulder girdle in middle-aged to older adults. It may be primary, arising from cartilage cells, or secondary to a pre-existing benign lesion. (BRENDA Tissue and Enzyme Source Ontology, BTO_0000250)

Genes (38):
DDX24, ITM2C, B4GALT2, PAMR1, SERPINB6, PDZD11, FOXD4, TMEM119, ZNF211, ETFA, FOXF1, ZNF429, XYLT2, GALNT16, CCT8, RAP1B, CDCA2, SYTL3, ARHGAP24, HELQ, ARSJ, QSOX1, MCTS1, PRRT3, ACOT12,
HNRNPC, SH3D19, CCDC80, NGRN, PRMT2, FAM13A, CNMD, SLC25A25, RILPL1, PXDN, NPTX1, ZNF628, GJC2
